Organism: Homo sapiens
Source: ChEA3 tissue library, heart
Content: genes co-expressed with the factor in samples of this tissue

Co-expressed genes (300):
MYO1C, RPS6KA2, TXNDC11, FAM120A, ZFYVE28, SH3RF3, ABHD15, WFS1, C6orf89, SNPH, CHST3, TMCO4, ZHX3, SLC12A4, GNA11, TMEM43, PLEKHM1, BCL2L13, SPRYD3, EPAS1, TGOLN2, FBXL8, WSB2, TMBIM1, DNASE1L1,
RETSAT, BICD2, PARP3, PLPP1, SLC8B1, CLPTM1, CUEDC1, CTSD, ZDHHC5, TMEM127, VSIR, SLC45A1, LGALS3BP, IQSEC2, CD99L2, ACO1, INPP5K, PID1, ALAD, SLC35F6, PIP5K1C, RAB11FIP5, PCYT1A, SLC31A2, UBTD1,
SRPRA, ADAM15, TAPBP, NR1H2, SLC27A4, CENPB, GAS2L1, SUN2, SEC22C, SYNPO, KIFBP, RABGGTA, TEX261, TMEM9B, SNX19, CLIP4, GPC1, PPP1R11, ICMT, JADE2, IPO13, MVP, PORCN, STOML1, ZBTB7A,
TEX2, SLC15A4, GLTP, HSD3B7, LINC02693, TSPO, COPS7A, CC2D1B, TSLIG3A, CDH13, ZBTB47, SLC2A9, RAB29, TMEM185B, SUSD6, CTSA, PIGZ, TCTA, RNF13, SLC38A7, SLC61A1, SH2B3, PPP2R5B, NPLOC4, ZMPSTE24,
CALHM2, SLC39A14, REXO2, DHX58, MXRA7, NPR2, KLHL36, C1GALT1C1, MAN2B2, MAPKAP1, CYB561D1, PIGT, ALG12, ILRUN, CHMP3, CTIF, GPR137B, EHD2, MMGT1, SMPD1, ABCB8, SLC49A4, APOL2, GBE1, CAVIN1,
CD59, KANK2, SETD7, FSTL3, KCND3, GAA, VAMP3, CREBL2, HEXB, AIFM2, CD151, LPCAT3, HS1BP3, AGFG2, UBAP1, SIDT2, ZDHHC3, NCEH1, ITPK1, RNF11, ARSA, TOLLIP, MFSD1, MBTPS1, FBXW5,
BCL2L2, VTI1B, VPS26B, ZDHHC14, ABCF2, NOP9, SLC46A3, UBN1, CHMP7, LDLRAP1, CYTH3, TTC7A, GINM1, OSBPL5, IKBKG, CHPF, SFXN3, TMEM230, TMEM165, TAX1BP3, TBC1D25, SCARB2, EOGT, NFIC, LYSMD2,
TSPAN31, NAIF1, FKBP9, CRK, NCDN, BCL7B, SH3D19, CCDC9B, TNFRSF1A, NATD1, IFNGR1, WDR37, GPER1, MPV17, SLC66A3, TIMP3, EPN2, SRXN1, NXPE3, NUCB1, PLBD2, PEX11B, RPS6KA4, ATRN, KIF1C,
TMEM250, UBE3C, UNC93B1, TXNDC15, SPESP1, PNPO, TECPR1, ADPRH, GUCD1, ADI1, PLEKHO2, TBC1D20, NINJ1, MLX, KLHL21, CCND3, FASTKD5, TMEM109, MPRIP, ADRA1B, PCYOX1, JAK1, ST3GAL1, SHISA4, INMT,
FAM234A, PALM2AKAP2, GOLGA2, CPT1A, TWF2, TNS1, CDR2L, FAM174A, TINAGL1, MYPOP, YWHAG, TICAM1, LTBR, TMEM115, CMC4, CARD19, TREX1, ACOT8, ANXA7, TRIM68, FKBP15, IFI35, IMPDH1, RHBDF2, ARHGEF17,
SNX9, ERGIC1, MUL1, VAMP7, PIGK, TRADD, RBCK1, DYSF, NFE2L1, MARCHF2, TAPBPL, OSTF1, TATDN2, LPIN3, SLC39A3, AVEN, NF2, TSPYL1, ITM2B, SDF4, RNLS, DSTN, PNPLA6, ZFP91, CNEP1R1,
SLC35C1, GBF1, THEM6, IL10RB, LMBRD1, NAGPA, PLEC, COMT, ABCD1, FUCA1, TNFAIP1, BTN3A3, TGFBR2, KDSR, MAOA, CDC42EP2, ZFYVE1, PDGFRB, PTGFRN, HPCAL1, LMNA, MAPK3, PCDHB7, SELENOM, RHOG

Transcription factor: NACC2 (NACC family member 2)
